Organism: Saccharomyces cerevisiae S288C
Source: Saccharomyces Genome Database phenotype annotations

Genes whose perturbation gives this phenotype (4):
- TPO1 (polyamine transporter TPO1): overexpression, classical genetics PMID:9920864; overexpression, classical genetics PMID:11171066
- TPO3 (spermine transporter): overexpression, classical genetics PMID:11171066
- TPO4 (Tpo4p): overexpression, classical genetics PMID:11171066
- TPO2 (spermine transporter): overexpression, classical genetics PMID:11171066

Phenotype: nutrient uptake: increased (spermine)
Parent terms: is a nutrient uptake: increased
